ZNF709 (zinc finger protein 709)
Homo sapiens, ChIP-Atlas target genes

Method: ChIP-seq peaks within 1 kb of the transcription start site, averaged over public experiments; at most 1,000 genes are listed

Genes ranked by mean peak score (1000):
NPAS4, IQSEC3, XKR7, INSM2, HTR5A, RAB37, CPLX2, CELSR3, MTRNR2L2, CHGB, RANBP3, BARHL1, L1CAM, GLRA1, ENOSF1, MTRNR2L8, H4C12, NTSR2, LEMD3, CDIP1, EPHA10, SNAP25, HEMK2, EXD1, CHP1,
MAPK8IP2, KDM3A, SCRT2, GCFC2, DTD2, PMS2, AIMP2, SCRT1, HPCA, STK25, KATNA1, CHRNB2, LHFPL5, SRRM3, ZSCAN30, PTPRS, UNC80, MAGI2, EVI5, H4C11, KCNK12, NOC3L, SPOP, POLE4, AATF,
RNF130, TIGD1, EIF4E2, RABGGTA, NPPB, IKZF3, CCDC92B, MMP24, UBE2Q1, HES3, CMTR2, SLC7A6OS, PRMT7, OGDHL, ANKRD36C, ABCC6, PTPRN, SST, HECTD1, GRM1, RFC1, ODC1, DNAJC6, E2F6, PIK3R3,
RMND5A, HMGA1, PET117, KAT14, GDAP1L1, CEP295, STX16, USP14, SCGN, PUM2, ZFYVE27, SLC12A5, VRK2, ANKRD36, CYB5R4, HEATR5A, VGF, HDAC4, SLC39A3, PPP1R3C, RMDN2, ANK1, HBQ1, SCFD1, HDAC2,
PMVK, PHF3, PCNA, MARCHF4, MFF, KLF11, ATIC, RAD50, MED23, THUMPD2, TINF2, DHRS4L2, DDX1, RBM45, BRMS1L, HSPE1-MOB4, HSPE1, HSPD1, TMEM186, PMM2, LRRC59, CERS6, CHRM4, WTAP, SOD2,
TMX3, CCDC102B, TOMM34, TENT4A, TRIM44, GPCPD1, SAYSD1, ITPRID2, NCOA5, RPL31, ANKAR, PGRMC2, CCDC88A, STMN3, GOPC, USPL1, SLC25A21, HMGB1, NUBP1, WDSUB1, DNAJC11, CHGA, RSPH3, CPQ, MIA2,
CCNL1, EIF4A3, LRP2BP, ANKRD37, ARFGAP3, TMEM106B, POLR2J3, FAM227B, DTWD1, DCP1A, CKLF-CMTM1, CKLF, SEH1L, THNSL1, PSMD3, SNRPB, TMEM181, PDE1C, RBM28, NSFL1C, EBAG9, CDCA7, ZNF337, STX18, NBPF1,
NSUN5, GTF3A, ZC3H6, MTHFD2, TRMT6, SP5, MCM8, CNTRL, C5, MIPOL1, SLBP, LMCD1, HDDC2, SEZ6L2, ASPHD1, KANSL3, LAMP1, DHDDS, SLC25A13, COPS6, PTDSS1, MTERF3, AIP, EPM2A, TCAIM,
PTP4A2, MMAA, NANP, TASOR, FANCL, TARS3, ABCA3, DYNLT2, PLEKHG4, ERMARD, C14orf119, ACIN1, SUN2, RRP1B, HSF2BP, AHCTF1, SVOP, AGPS, ACAD9, TMEM242, METTL9, PGBD5, GMCL1, RANBP2, FAM177A1,
TSEN54, CASKIN2, WDR36, MED31, C17orf100, GDI2, WDR35, SLC35A3, IPO4, PEDS1-UBE2V1, PEDS1, GTF2H2C, STXBP6, SLC25A10, GTF3C3, EFCAB13, TSEN15, CNPY3, SLC44A1, ACTL6B, RBM18, MRRF, ZNF84, PEX3, ANAPC11,
ALYREF, ADAT2, FUS, MTF2, LTV1, ZNF219, C10orf88, ABCB6, CCDC107, CENPA, PMS1, ORMDL1, TPRKB, PDS5B, MRTFB, XYLB, NRSN1, ATRN, NPRL2, CYB561D2, VWC2L, PKP4, SPTSSA, PLEKHM3, ATP5F1E,
ANKRD36B, USP4, NEURL2, GPR6, CTSA, TRIM67, TM9SF1, CIMIP6, HLCS, FANCA, SCAF11, DIABLO, SEZ6, UTP11, NHLRC1, NHEJ1, BCL7B, SNRPB2, SF3A2, PLEKHJ1, H4C15, H4C14, SCAPER, ALKBH2, ZNF770,
LUC7L, NUP54, GTF2H2C_2, EIF2B3, ATP6V0E1, RPS7, CTNNB1, SCG3, RDH14, NUF2, SMIM26, PYURF, PIGY, HERC3, AP3B2, USP37, RIF1, MOB4, CNOT9, NRL, DPY19L4, MTHFS, EBPL, AKAP10, CEP68,
WFDC3, DNTTIP1, PRKDC, MCM4, CASC3, XRN2, ZNF248, ZGPAT, KIAA1958, HSDL2-AS1, ARFRP1, DUSP28, ANKMY1, NDUFAF5, ESF1, EIF2D, TUBGCP3, NT5DC2, STAT1, GRIA2, MARCHF7, BAIAP2, COPS7B, TMEM230, AAR2,
APMAP, SCARB1, OXSM, NGLY1, CTR9, NFYC, EEF2K, TMEM169, PECR, NOL7, NABP1, MPHOSPH6, EAPP, SRP54, FRA10AC1, ACBD6, SRSF6, EIF2S2, REX1BD, NOP14, GRK4, RSAD1, SLC36A4, SAR1B, PNPT1,
ADAM17, ESCO1, DCLRE1C, CHAMP1, LDHA, MTX2, DNAJA2, DDX50, RWDD1, RNASEH1, MRPL39, ASNSD1, ASDURF, TBC1D13, PRKRA, PJVK, TPH2, PHF20, ZCCHC7, POLR3E, DENND6A, KIF25, INTS12, GSTCD, FMNL3,
NADK2, AHI1, HM13, BCL7C, SMAD2, ARL5A, ANO10, ABHD5, STK4, SLC30A6, ROMO1, POGK, NFS1, PIGF, NCOA3, CRIPT, CFL2, PLD6, WRNIP1, TEX10, CD320, DCAF11, COMMD1, WDFY1, SLC25A40,
OSTM1, DBF4, TXLNA, PODXL2, COCH, FERMT1, ADGRG6, TCFL5, MRPL58, ARL6IP1, TMEM18, CNPPD1, WASHC2C, PPP1CB, NAGK, SEC23A, MOGAT1, CALM1, AARS2, TMEM14B, GINS1, PSMD7, FUCA2, SDR39U1, DDX56,
COQ9, CIAPIN1, RNF149, RBM12, CPNE1, ATXN2L, GTF2H2, G2E3, DARS1, TRMT61B, TRIM26, POLR2D, PM20D2, PHF1, MYH7B, MRPL21, IGHMBP2, GSS, GNPDA2, PDP2, BIRC6, ZFR, H4C3, CLCN7, ASCC3,
YTHDF1, DCPS, CCT4, TNFRSF21, RALGAPA1, PLLP, EXOSC6, UBE2V2, MLH3, BICDL1, ZBTB35, TOMM5, ITGAV, PDHB, HAAO, FAM120B, EEA1, CLK1, CCNC, SYNJ1, VTA1, RAB5IF, NMBR, NAA20, LCLAT1,
B3GAT2, LATS1, TTC9C, HNRNPUL2, HNF4G, CACYBP, RPL5, MMP15, ZFP1, USP42, FAN1, WDR45B, CTXN2, MAT2A, DHRS4, ZNF280D, STEAP1, ZCCHC3, SLC25A36, VDAC3, UGGT1, H4C4, EIF3B, WDR27, TDP2,
RAB4A, OPA1, H1-4, CRLS1, C6orf120, ACOT13, TTLL4, MBIP, GLUL, ATAD2B, SNRPD1, FOXRED2, STAT3, SRP19, OPRM1, NME1-NME2, NME1, MSH6, DR1, GGACT, QTGAL, UBXN4, CEBPZ, SNAP47, JMJD4,
GATAD2A, DNAH14, SYP, SPAG4, POLR1B, PAXBP1, CRH, PBLD, HNRNPH3, CSPG4, CDC27, XPC, SNX5, NUDT15, MGME1, LSM3, SGF29, PSMD9, PDE4C, HPD, UTS2R, MRPL44, SLC40A1, RPIA, RMND1,
OLA1, CFDP1, DCPH1, KIAA1586, SMG1, NCOA7, MRPS5, TEFM, PPM1G, MDP1, GDAP1, ABCF1, ZSWIM7, TTPAL, TTC19, PRR3, GNL1, CSE1L, AK2, TANK, RIOK2, ERCC3, TOB1, SHQ1, RAMAC,
LRP6, SLC7A5, CBFA2T2, UCKL1, OXA1L, KIFC1, PGCKA1, C17orf75, TMA16, TIMM22, SRSF2, SRSF1, PSMD14, PSMD12, MFSD11, CSTF1, AURKA, NAE1, KAT5, THUMPD3, MRPL3, ENO1, ATR, ASAP1, SULT6B1,
SCAMP5, MPHOSPH10, MCEE, GOT2, GORASP2, FOXN2, EML4, CEBPZOS, SNRPG, R3HCC1, VARS2, RPL37A, CC2D1A, BRME1, PPP1R3D, HNRNPF, FAM217B, ATG10, UNC50, THUMPD1, FAM3C, COA5, CDC73, RNF145, MAP1LC3B,
FBXO31, DTWD2, BBS5, NCK1, ZNF783, TDRKH, RPAP2, METTL8, GLMN, DCAF17, TAF1B, RLF, DHX40, COA7, UCHL5, TOP3B, RO60, NFAT5, LENG8, H4C8, TRIM27, GGA2, GCA, FAABTP, STT3B,
SMPD3, IFNAR1, C1orf53, ARPP19, WASL, UFL1, UBAP2L, TRMU, NOP58, NDUFAF6, MSL2, CPNE4, LTAP1, VCPKMT, USP53, SRSF11, SOS1, PSMA1, PDE3B, METTL5, EPB41L5, ACYP2, SPRYD4, SPOPL, RUNDC3A,
PPM1M, FZD5, TSLIG3A, RPS15A, PCMTD2, DCP1B, COX18, CDC16, ZNF23, CFAP20, ZNF451, PGBD2, NDUFA12, MIS18BP1, INPP1, FAAP20, BMS1, AP3S2, ABT1, SOX12, NAPB, GCHFR, ZNF391, VPS16, USP30,
PSMF1, PPM1D, PCED1A, IMMT, GFOD2, CZIB, CCDC126, ACTR3, WASHC4, UQCC2, TRMT11, STXBP4, PPP1R3E, MCUR1, COX11, TOB2, PCK2, PALB2, DCTN5, ALG1, MRS2, KMT2C, HS3ST2, HERPUD1, GEMIN2,
ZNF843, TRIM33, SNX14, RPS6, RNF227, PFN2, RBM34, PYGB, SCAND1, HAPSTR1, TMX4, DHCR24, BPHL, ZNF644, SMC3, PDXDC1, NID1, LYPLAL1, KRCC1, ADISSP, XKR9, THOC3, SFT2D3, MRPL17, LACTB2,
XRCC5, RGS2, LIMS1, GTF2A1, EFHD1, RABL2B, USP36, MRPL19, HNRNPC, DNAJC10, C2orf69, RNF103-CHMP3, PPP4R2, MRPL40, HIRA, ALCAM, TRIP4, RHOB, LYSMD3, ATP6V1B2, ZKSCAN2, NOL11, MFAP3, HNRNPLL, FOCAD,
FAM114A2, CWC25, SUMF2, RGPD8, RGPD6, RGPD5, POLR2C, MKS1, DCK, C5orf63, C15orf61, ZNF425, ZNF398, TPD52L2, TACO1, SMAD5, PGLS, PARK7, OSBPL8, LSM2, GFPT1, CBX1, PTPN2, PRORP, PPP2R3C,
LACC1, CCDC122, URGCP, UBE2D4, TP53I3, PFN4, PAQR7, MRPS35, LOC100287896, LIPT2, FER, FAM228B, ERCC6L2, CRBN, CEP192, CDC5L, AKR1A1, H3-3B, CCT2, PGAM5, LOC112694756, DDX18, ATP6V1C1, ANKEF1, USP40,
TSN, SEC62, PAQR4, MTCH2, CYP20A1, ZSCAN12, TBC1D15, RPL22L1, PSME4, FAAH, DUS1L, C1QBP, SNRNP200, SLC35H1, CCDC83, SEC14L1, RRN3, JPT1, AKAP7, STARD4, NARF, FGFBP3, EMC9, CDK4, ARL2BP,
TIGD6, RNF146, RAB3GAP2, NME6, HMGXB3, HEXD, ASPH, ASCC1, ANAPC16, ZNF473, VRK3, RSRC1, BUD13, ZC3H7A, RPL10A, NFYB, LRRC37A3, LDAH, L3HYPDH, JKAMP, ACSL3, SRSF7, ISOC1, HHIPL1, CCDC85C,
CCDC43, ZC3H15, UBE2D3, GXYLT1, CISD2, TAB1, PTP4A1, PHOSPHO2, MSH2, MAPK8, HPS5, GTF2H1, CFAP210, DDX19B, ADI1, TNKS2, STAM2, MRPS18C, MET, KRI1, KPNB1, HELQ, EPS8, CCN2, TBC1D32,
SNAI1, PSMA6, PREPL, PDIA3, MYLIP, MRPL45, LAP3, KLHL27, CAMKMT, ZBTB45, PTPN4, PGS1, EPHX2, DYNLT1, TAF5, SGTA, SEC22C, NKTR, ESYT3, ERLIN1, ABCA5, GTPBP8, FAM133B, DCAF10, CSNK2A1,
UCHL3, THTPA, POC1A, PGP, LSM5, COMMD6, CCNJ, TIPARP, SLC35B3, MRPL53, HINFP, EIF3A, ACY1, ACTR5, TRIM37, TMEM70, SUPT3H, SNX17, RPLP1, RIOK1, FRG1, EIF2B4, CDIN1, CAGE1, ZYX,
TEX14, RHBDD1, RAD54L2, RAD51C, RAB18, MXD1, IPO13, GOLGA5, CCDC66, ZNFX1, TIGD2, NFKBIA, NDUFC2-KCTD14, NDUFC2, MLLT1, KHDRBS1, FBXO33, DUS2, DDX28, CUL5, CHD8, SARAF, EIF3CL, EIF3C, ATOH7
